transmembrane signaling receptor activity
Macaca mulatta, Gene Ontology annotations

Combining with an extracellular or intracellular signal and transmitting the signal from one side of the membrane to the other to initiate a change in cell activity or state as part of signal transduction.

Identifier: GO:0004888
Synonyms: transmembrane signalling receptor activity
Parent terms: is a signaling receptor activity
Child terms with annotated genes: opsonin receptor activity (3); complement receptor activity (11); cytokine receptor activity (101); G protein-coupled receptor activity (631); olfactory receptor activity (232); osmosensor activity (4); death receptor activity (10); netrin receptor activity (5); axon guidance receptor activity (10); glutamate receptor activity (26); hedgehog receptor activity (1); sulfonylurea receptor activity (2); taste receptor activity (29); acetylcholine receptor activity (18); nucleotide receptor activity (21); latrotoxin receptor activity (1); GABA receptor activity (23); semaphorin receptor activity (14); transmembrane receptor protein phosphatase activity (8); transmembrane receptor protein kinase activity (73); immunoglobulin receptor activity (8); MHC class I receptor activity (16); MHC class Ib receptor activity (9); MHC class II receptor activity (3); apolipoprotein A-I receptor activity (2); collagen receptor activity (5); neuregulin receptor activity (3); Wnt receptor activity (14); serotonin receptor activity (6); mechanoreceptor activity (1)
Aspect: molecular function
Further genes annotated only to more specific terms: 808
Evidence codes: IBA biological aspect of ancestor; IEA electronic annotation

Genes annotated directly (6):
- ANTXR1 (ANTXR cell adhesion molecule 1): enables, IEA; IBA
- CD79A (CD79a molecule): contributes to, IBA | enables, IEA
- CD79B (CD79b molecule): enables, IEA | contributes to, IBA
- TLR2 (toll like receptor 2): enables, IEA | contributes to, IEA
- TLR6 (toll like receptor 6): enables, IEA | contributes to, IEA
- TREM2 (triggering receptor expressed on myeloid cells 2): enables, IEA; IBA

Genes annotated directly: enables, IEA (154):
A0A1D5QXE5, ADCYAP1R1, ADGRA1, ADGRA2, ADGRA3, ADGRB1, ADGRB2, ADGRB3, ADGRD1, ADGRD2, ADGRE1, ADGRE2, ADGRE5, ADGRF1, ADGRF3, ADGRF4, ADGRF5, ADGRG1, ADGRG2, ADGRG3, ADGRG4, ADGRG5, ADGRG6, ADGRG7, ADGRL1,
ADGRL2, ADGRL3, ADGRL4, ADGRV1, BMPR1B, CALCR, CALCRL, CD160, CD247, CD28, CD7, CELSR1, CELSR2, CELSR3, CHRNA1, CHRNA10, CHRNA2, CHRNA3, CHRNA4, CHRNA5, CHRNA6, CHRNA7, CHRNA9, CHRNB1, CHRNB2,
CHRNB3, CHRNB4, CHRND, CHRNE, CHRNG, CLEC12A, CR2, CRHR1, CRHR2, EGFR, EPHB3, EPOR, ERBB2, ERBB3, F6S178, FAS, FCER1G, FLT3, FZD1, FZD10, FZD2, FZD3, FZD4, FZD5, FZD6,
FZD7, FZD8, FZD9, GABRA1, GABRA2, GABRA3, GABRA4, GABRA5, GABRA6, GABRB1, GABRB2, GABRB3, GABRD, GABRE, GABRG1, GABRG2, GABRG3, GABRP, GABRQ, GABRR1, GABRR2, GABRR3, GCGR, GHRHR, GIPR,
GLP1R, GLP2R, GLRA1, GLRA2, GLRA3, GLRA4, GLRB, GPR157, GPR158, HTR3A, HTR3B, HTR3C, HTR3E, IL27RA, ITGAL, ITGB2, KLRC2, KLRC3, KLRF1, LGR4, LGR5, LOC709790, LOC719678, LRP8, MRGPRX1,
MRGPRX2, MRGPRX3, MRGPRX4, NOTCH1, PDCD1, PLXNA2, PLXNB2, PTH1R, PTH2R, RYK, SCTR, SELE, SEMA4D, SMO, SPN, STAMBPL1, TAPBPL, TGFBR3, THBD, TLR1, TLR10, TLR3, TLR4, TLR5, TNFRSF11A,
TNFRSF8, VIPR1, VIPR2, ZACN

Genes annotated directly: enables, IBA (54):
- A0A5F7ZC84
- A0A5F7ZYP2
- A1BG (alpha-1-B glycoprotein)
- CD300A (CD300a molecule)
- CD300C (CD300c molecule)
- CD300E (CD300e molecule)
- CD300H (CD300H molecule)
- CD300LB (CD300 molecule like family member b)
- CD300LD (CD300 molecule like family member d)
- CD300LF (CD300 molecule like family member f)
- CD300LG (CD300 molecule like family member g)
- CD44 (CD44 molecule)
- CLEC19A (C-type lectin domain containing 19A)
- CLEC1A (C-type lectin domain family 1 member A)
- F7EYA0
- FCAMR (Fc alpha and mu receptor)
- FCAR (Fc alpha receptor)
- FCMR (Fc mu receptor)
- FCRL1 (Fc receptor like 1)
- FCRL2 (Fc receptor like 2)
- FCRL3 (Fc receptor like 3)
- FCRL4 (Fc receptor like 4)
- FCRL5 (Fc receptor like 5)
- FCRL6 (Fc receptor like 6)
- FCRLA (Fc receptor like A)
- FCRLB (Fc receptor like B)
- GP6 (glycoprotein VI platelet)
- IGSF1 (immunoglobulin superfamily member 1)
- IL40 (interleukin 40)
- KIR3DL0 (killer immunoglobulin-like receptor KIR3DL0)
- KIR3DL2 (killer cell immunoglobulin-like receptor, three domains, long cytoplasmic tail, 2)
- KREMEN1 (kringle containing transmembrane protein 1)
- KREMEN2 (kringle containing transmembrane protein 2)
- LMBR1 (limb development membrane protein 1)
- LOC106996371 (anthrax toxin receptor-like)
- LOC695533 (leukocyte-associated immunoglobulin-like receptor 1)
- LOC696069 (leukocyte-associated immunoglobulin-like receptor 1)
- LOC709248
- LY75 (lymphocyte antigen 75)
- MILR1 (mast cell immunoglobulin like receptor 1)
- MRC2 (mannose receptor C-type 2)
- NCR1 (natural cytotoxicity triggering receptor 1)
- NRXN1 (neurexin 1)
- NRXN2 (neurexin 2)
- NRXN3 (neurexin 3)
- PECAM1 (platelet and endothelial cell adhesion molecule 1)
- PIGR (polymeric immunoglobulin receptor)
- PILRA (paired immunoglobin like type 2 receptor alpha)
- PLA2R1 (phospholipase A2 receptor 1)
- TARM1 (T cell-interacting, activating receptor on myeloid cells 1)
- TMIGD3 (transmembrane and immunoglobulin domain containing 3)
- TNFRSF19 (TNF receptor superfamily member 19)
- TREML1 (triggering receptor expressed on myeloid cells like 1)
- VSTM1 (V-set and transmembrane domain containing 1)

Genes annotated directly: enables, IBA; IEA (16):
ANTXR2, CD3D, CD3E, CD3G, CD69, CD72, CLEC1B, EDA2R, EDAR, HAVCR2, LAG3, LMBR1L, LYVE1, MRC1, NFAM1, TREM1
